Organism: Homo sapiens
Source: miEAA, miRBase Seed family mature

microRNAs (1):
hsa-miR-6816-3p

microRNA set: AAGGACC
